Organism: Homo sapiens
Source: miEAA, NPInter mature

microRNAs (13):
- hsa-miR-142-3p
- hsa-miR-217-5p
- hsa-miR-330-3p
- hsa-miR-33a-3p
- hsa-miR-33b-3p
- hsa-miR-374a-3p
- hsa-miR-376c-3p
- hsa-miR-4644
- hsa-miR-495-3p
- hsa-miR-5590-3p
- hsa-miR-5688
- hsa-miR-6835-3p
- hsa-miR-758-3p

microRNA set: NONHSAG009408
